neurologic, endocrine, and pancreatic disease, multisystem, infantile-onset 1
Homo sapiens, GenCC gene-disease validity submissions

Identifier: MONDO:8000012

Genes (1):
- PTRH2 (peptidyl-tRNA hydrolase 2): strong (autosomal recessive, Labcorp Genetics (formerly Invitae)) PMID:18218778 PMID:25558065; definitive (autosomal recessive, G2P) PMID:25558065 PMID:25574476; strong (autosomal recessive, PanelApp Australia) PMID:25558065 PMID:25574476
